Organism: Homo sapiens
Source: Harmonizome dataset DisGeNET Gene-Disease Associations
Set type: disease
Association: gene-disease associations curated from genetic association studies
Measurement: genetic association by data aggregation from genome-wide association and other genetic association studies

Genes (54):
BCL2, BMP4, BRAF, CALB2, CASP3, CCN1, CCN2, CDK2, CDKN1A, CDKN2A, CKAP4, CTNNB1, DCTN6, FGF8, FHIT, FZD3, GLI1, GLI2, HIF1A, HPSE, HSPG2, IFI27, IL1A, IL1B, MAPK10,
MME, MMP1, MT-CO2, MTDH, NFATC1, NOTCH1, NSG1, PCNA, PDPN, PI3, PSMD9, PTCH1, PTCH2, PTGS2, RB1, RPE65, RUNX2, SOX2, SUFU, TCEAL1, TEAD4, TICAM2, TMED7, TMED7-TICAM2, TP53,
TP63, UVRAG, WNT1, ZNRD2

Gene list: Keratocystic Odontogenic Tumor
A benign uni- or multicystic, intraosseous tumor of odontogenic origin, with a characteristic lining of parakeratinized stratified squamous epithelium and potential for aggressive, infiltrative behaviour. (Human Phenotype Ontology, HP_0010603)
Link: https://www.disgenet.org/browser/0/1/0/C1708604
